NONHSAG048332
Homo sapiens, miEAA, NPInter mature

microRNAs (38):
- hsa-miR-3118
- hsa-miR-520f-3p
- hsa-miR-192-3p
- hsa-miR-134-5p
- hsa-miR-143-3p
- hsa-miR-378a-5p
- hsa-miR-4770
- hsa-miR-5195-3p
- hsa-miR-532-3p
- hsa-miR-4676-3p
- hsa-miR-365a-3p
- hsa-miR-378e
- hsa-miR-378c
- hsa-miR-199b-5p
- hsa-miR-370-3p
- hsa-miR-136-3p
- hsa-miR-365b-3p
- hsa-miR-296-3p
- hsa-miR-378i
- hsa-miR-212-5p
- hsa-miR-215-5p
- hsa-miR-378h
- hsa-miR-155-3p
- hsa-miR-19b-1-5p
- hsa-miR-378b
- hsa-miR-135b-5p
- hsa-miR-1251-5p
- hsa-miR-224-5p
- hsa-miR-299-3p
- hsa-miR-145-3p
- hsa-miR-3129-5p
- hsa-miR-132-3p
- hsa-miR-378d
- hsa-miR-199a-5p
- hsa-miR-378f
- hsa-miR-219a-5p
- hsa-miR-6088
- hsa-miR-422a
